# chemical compound accumulation: increased (beta-D-glucan)

Organism: Saccharomyces cerevisiae S288C
Source: Saccharomyces Genome Database phenotype annotations

Genes whose perturbation gives this phenotype (1):
- HKR1 (Hkr1p): overexpression, classical genetics PMID:8113191

Parent terms: is a chemical compound accumulation: increased
